microRNA set: mir-105
Species: Rattus norvegicus
Database: miEAA, miRBase Family precursor

microRNAs (1):
- rno-mir-105
